Organism: Saccharomyces cerevisiae S288C
Source: Alliance of Genome Resources disease annotations
Evidence codes: IEA electronic annotation

Associated genes (5):
- CAK1 (cyclin-dependent protein kinase-activating kinase CAK1): marker via orthology, IEA based on CDK6 (Hsa)
- GIS1 (histone demethylase GIS1): marker via orthology, IEA based on KDM4B (Hsa), KDM4C (Hsa)
- GTT2 (glutathione transferase GTT2): implicated via orthology, IEA based on GSTT1 (Hsa)
- IKI3 (Elongator subunit IKI3): implicated via orthology, IEA based on ELP1 (Hsa)
- RPH1 (Rph1p): marker via orthology, IEA based on KDM4B (Hsa), KDM4C (Hsa)

Further genes annotated to more specific terms (1):
- DED1 (DEAD-box ATP-dependent RNA helicase DED1)

Disease: medulloblastoma
An infratentorial cancer that is located in the lower part of the brain and is a type of primitive neuroectodermal tumor.
Identifier: DOID:0050902
Synonyms: brain medulloblastoma; circumscribed arachnoidal cerebellar sarcoma; CNS PNET; CPNET; desmoplastic medulloblastoma; desmoplastic medulloblastomas
Parent terms: is a infratentorial cancer; is a Primitive Neuroectodermal Tumors
Child terms with annotated genes: childhood medulloblastoma (1)
